GO term: RNA catabolic process
Species: Danio rerio
Database: Gene Ontology annotations
Description: The chemical reactions and pathways resulting in the breakdown of RNA, ribonucleic acid, one of the two main type of nucleic acid, consisting of a long, unbranched macromolecule formed from ribonucleotides joined in 3',5'-phosphodiester linkage.
Identifier: GO:0006401
Synonyms: RNA breakdown; RNA catabolism; RNA degradation
Parent terms: is a RNA metabolic process; is a nucleic acid catabolic process
Child terms with annotated genes: mitochondrial RNA catabolic process (2); mRNA catabolic process (74); miRNA catabolic process (1); rRNA catabolic process (7); snRNA catabolic process (2); sno(s)RNA catabolic process (2); tRNA decay (4); DNA replication, removal of RNA primer (2); polyadenylation-dependent RNA catabolic process (1); RNA surveillance (21); CUT catabolic process (4); lncRNA catabolic process (1)
Aspect: biological process
Evidence codes: IBA biological aspect of ancestor; IEA electronic annotation; IMP mutant phenotype; ISS sequence or structural similarity

Genes annotated directly (5):
- dbr1 (debranching RNA lariats 1): involved in, IBA
- rnaseh2c (ribonuclease H2, subunit C): involved in, IEA; IBA
- rnaset2 (ribonuclease T2): involved in, IBA; IEA
- supv3l1 (SUV3-like helicase): involved in, ISS
- ythdf2 (YTH N6-methyladenosine RNA binding protein F2): acts upstream of or within, IMP PMID:28192787

Genes annotated directly: involved in, IEA (6):
- dis3l (DIS3 like exosome 3'-5' exoribonuclease)
- exosc5 (exosome component 5)
- tent4b (terminal nucleotidyltransferase 4B)
- tent4a (terminal nucleotidyltransferase 4A)
- skic2 (SKI2 subunit of superkiller complex)
- skic3 (SKI3 subunit of superkiller complex)

Further genes annotated to more specific terms (81):
- exosc6 (exosome component 6)
- ints12 (integrator complex subunit 12)
- rnaseh1 (ribonuclease H1)
- edc4 (enhancer of mRNA decapping 4)
- smg8 (SMG8 nonsense mediated mRNA decay factor)
- angel2 (angel homolog 2 (Drosophila))
- pnrc1 (proline-rich nuclear receptor coactivator 1)
- xrn2 (5'-3' exoribonuclease 2)
- pan2 (poly(A) specific ribonuclease subunit PAN2)
- cnot1 (CCR4-NOT transcription complex, subunit 1)
- nucleolin (nucleolin multifunctional protein)
- c1qbp (complement C1q binding protein)
- xrn1 (5'-3' exoribonuclease 1)
- pelo (pelota mRNA surveillance and ribosome rescue factor)
- patl2 (PAT1 homolog 2)
- zgc:114130 (zgc:114130)
- zcchc7 (zinc finger, CCHC domain containing 7)
- pnrc2 (proline-rich nuclear receptor coactivator 2)
- pan3 (poly(A) specific ribonuclease subunit PAN3)
- smg1 (SMG1 nonsense mediated mRNA decay associated PI3K related kinase)
- cnot4a (CCR4-NOT transcription complex, subunit 4a)
- mettl16 (methyltransferase 16, N6-methyladenosine)
- ncbp2 (nuclear cap binding protein subunit 2)
- ints6l (integrator complex subunit 6 like)
- smg5 (SMG5 nonsense mediated mRNA decay factor)
- cnot3a (CCR4-NOT transcription complex, subunit 3a)
- cnot7 (CCR4-NOT transcription complex, subunit 7)
- exosc1 (exosome component 1)
- pym1 (PYM homolog 1, exon junction complex associated factor)
- ints11 (integrator complex subunit 11)
- cnot9 (CCR4-NOT transcription complex subunit 9)
- ints7 (integrator complex subunit 7)
- zgc:162730 (zgc:162730)
- skic8 (SKI8 subunit of superkiller complex)
- smg7 (SMG7 nonsense mediated mRNA decay factor)
- magoh (mago homolog, exon junction complex subunit)
- ints2 (integrator complex subunit 2)
- smg9 (SMG9 nonsense mediated mRNA decay factor)
- upf3b (UPF3B regulator of nonsense mediated mRNA decay)
- lsm7 (LSM7 homolog, U6 small nuclear RNA and mRNA degradation associated)
- exosc10 (exosome component 10)
- sb:cb81 (sb:cb81)
- cnot6l (CCR4-NOT transcription complex subunit 6 like)
- rc3h1b (ring finger and CCCH-type domains 1b)
- ints10 (integrator complex subunit 10)
- tut1 (terminal uridylyl transferase 1, U6 snRNA-specific)
- exosc9 (exosome component 9)
- patl1 (PAT1 homolog 1, processing body mRNA decay factor)
- samd4a (sterile alpha motif domain containing 4A)
- upf2 (UPF2 regulator of nonsense mediated mRNA decay)
- wdr82 (WD repeat domain 82)
- dcps (decapping enzyme, scavenger)
- snd1 (staphylococcal nuclease and tudor domain containing 1)
- upf1 (UPF1 RNA helicase and ATPase)
- zfp36l2 (ZFP36 like 2 zinc finger CCCH-type)
- ago3b (argonaute RISC catalytic component 3b)
- pde12 (phosphodiesterase 12)
- nocta (nocturnin a)
- zfp36l1a (ZFP36 like 1 zinc finger CCCH-type a)
- swt1 (SWT1 RNA endoribonuclease homolog)
- nbas (NBAS subunit of NRZ tethering complex)
- parn (poly(A)-specific ribonuclease (deadenylation nuclease))
- ints4 (integrator complex subunit 4)
- dis3 (DIS3 exosome endoribonuclease and 3'-5' exoribonuclease)
- fen1 (flap structure-specific endonuclease 1)
- ints15 (integrator complex subunit 15)
- tut4 (terminal uridylyl transferase 4)
- pabpn1l (PABPN1 like, cytoplasmic)
- exosc2 (exosome component 2)
- cnot10 (CCR4-NOT transcription complex, subunit 10)
- noctb (nocturnin b)
- upf3a (UPF3A regulator of nonsense mediated mRNA decay)
- dcp1a (decapping mRNA 1A)
- ints3 (integrator complex subunit 3)
- tbp (TATA box binding protein)
- dis3l2 (DIS3 like 3'-5' exoribonuclease 2)
- dhx34 (DExH-box helicase 34)
- edc3 (enhancer of mRNA decapping 3 homolog (S. cerevisiae))
- cnot2 (CCR4-NOT transcription complex, subunit 2)
- smg6 (SMG6 nonsense mediated mRNA decay factor)
- hbs1l (HBS1 like translational GTPase)
